GO term: detoxification
Species: Mus musculus
Database: Gene Ontology annotations
Description: Any process that reduces or removes the toxicity of a toxic substance. These may include transport of the toxic substance away from sensitive areas and to compartments or complexes whose purpose is sequestration of the toxic substance.
Identifier: GO:0098754
Parent terms: is a biological_process; part of response to toxic substance
Child terms with annotated genes: toxin catabolic process (4); detoxification of nitrogen compound (5); detoxification of inorganic compound (19); detoxification of arsenic-containing substance (1); cellular detoxification (124); xenobiotic detoxification by transmembrane export across the plasma membrane (12)
Aspect: biological process
Evidence codes: IDA direct assay; IEA electronic annotation; ISO sequence orthology

Genes annotated directly (4):
- Abcg3 (ATP binding cassette subfamily G member 3): involved in, IEA
- Pcsk1n (proprotein convertase subtilisin/kexin type 1 inhibitor): involved in, IDA PMID:24102330; IDA PMID:27457957; IEA
- Abcg2 (ATP binding cassette subfamily G member 2 (Junior blood group)): involved in, IEA
- Aadac (arylacetamide deacetylase): involved in, IEA; ISO

Genes annotated directly: involved in, ISO (7):
Ces2f, Ces2g, Ces2e, Ces2c, Ces2b, Ces2a, Ces2h

Further genes annotated to more specific terms (145):
- Abcb1a (ATP-binding cassette, sub-family B member 1A)
- Abcb1b (ATP-binding cassette, sub-family B member 1B)
- Abcb6 (ATP-binding cassette, sub-family B member 6)
- Abcc1 (ATP-binding cassette, sub-family C member 1)
- Abcc2 (ATP-binding cassette, sub-family C member 2)
- Adh4 (alcohol dehydrogenase 4 (class II), pi polypeptide)
- Adh5 (alcohol dehydrogenase 5 (class III), chi polypeptide)
- Adk (adenosine kinase)
- Aifm2 (apoptosis-inducing factor, mitochondrion-associated 2)
- Akr1a1 (aldo-keto reductase family 1, member A1)
- Akr7a5 (aldo-keto reductase family 7, member A5)
- Aldh1a1 (aldehyde dehydrogenase family 1, subfamily A1)
- Aldh1a7 (aldehyde dehydrogenase family 1, subfamily A7)
- Aldh2 (aldehyde dehydrogenase 2, mitochondrial)
- Aldh3a1 (aldehyde dehydrogenase family 3, subfamily A1)
- Alox5ap (arachidonate 5-lipoxygenase activating protein)
- Ambp (alpha 1 microglobulin/bikunin precursor)
- Apoa4 (apolipoprotein A-IV)
- Apoe (apolipoprotein E)
- Apom (apolipoprotein M)
- Aqp8 (aquaporin 8)
- Aqp9 (aquaporin 9)
- Atp7a (ATPase, copper transporting, alpha polypeptide)
- Atp7b (ATPase, copper transporting, beta polypeptide)
- Cat (catalase)
- Ccs (copper chaperone for superoxide dismutase)
- Clic1 (chloride intracellular channel 1)
- Clybl (citrate lyase beta like)
- Cp (ceruloplasmin)
- Cygb (cytoglobin)
- Duox2 (dual oxidase 2)
- Epx (eosinophil peroxidase)
- Esd (esterase D/formylglutathione hydrolase)
- Fabp1 (fatty acid binding protein 1, liver)
- Fancc (Fanconi anemia, complementation group C)
- Gatd1 (glutamine amidotransferase like class 1 domain containing 1)
- Glo1 (glyoxalase 1)
- Gpx1 (glutathione peroxidase 1)
- Gpx2 (glutathione peroxidase 2)
- Gpx3 (glutathione peroxidase 3)
- Gpx4 (glutathione peroxidase 4)
- Gpx5 (glutathione peroxidase 5)
- Gpx6 (glutathione peroxidase 6)
- Gpx7 (glutathione peroxidase 7)
- Gpx8 (glutathione peroxidase 8 (putative))
- Gsr (glutathione reductase)
- Gsta1 (glutathione S-transferase, alpha 1 (Ya))
- Gsta2 (glutathione S-transferase, alpha 2 (Yc2))
- Gsta3 (glutathione S-transferase, alpha 3)
- Gsta5 (glutathione S-transferase alpha 5)
- Gstk1 (glutathione S-transferase kappa 1)
- Gstm5 (glutathione S-transferase, mu 5)
- Gstm7 (glutathione S-transferase, mu 7)
- Gsto1 (glutathione S-transferase omega 1)
- Gsto2 (glutathione S-transferase omega 2)
- Gstp1 (glutathione S-transferase, pi 1)
- Gstp2 (glutathione S-transferase, pi 2)
- Gstp3 (glutathione S-transferase pi 3)
- Gstt1 (glutathione S-transferase, theta 1)
- Gstt2 (glutathione S-transferase, theta 2)
- Gstz1 (glutathione transferase zeta 1 (maleylacetoacetate isomerase))
- Hagh (hydroxyacyl glutathione hydrolase)
- Haghl (hydroxyacylglutathione hydrolase-like)
- Hba-a1 (hemoglobin alpha, adult chain 1)
- Hbb-b1 (hemoglobin, beta adult major chain)
- Hbb-b2 (hemoglobin, beta adult minor chain)
- Hbb-bh2 (hemoglobin beta, bh2)
- Lancl1 (LanC (bacterial lantibiotic synthetase component C)-like 1)
- Lpo (lactoperoxidase)
- Ltc4s (leukotriene C4 synthase)
- Mapda (N6-Methyl-AMP deaminase)
- Mb (myoglobin)
- Mgst1 (microsomal glutathione S-transferase 1)
- Mgst2 (microsomal glutathione S-transferase 2)
- Mgst3 (microsomal glutathione S-transferase 3)
- Mpo (myeloperoxidase)
- Mt1 (metallothionein 1)
- Mt2 (metallothionein 2)
- Mt3 (metallothionein 3)
- Mt4 (metallothionein 4)
- Mtarc1 (mitochondrial amidoxime reducing component 1)
- Mtarc2 (mitochondrial amidoxime reducing component 2)
- Muc2 (mucin 2)
- Nfe2l2 (nuclear factor, erythroid derived 2, like 2)
- Nnt (nicotinamide nucleotide transhydrogenase)
- Nos3 (nitric oxide synthase 3, endothelial cell)
- Nqo1 (NAD(P)H dehydrogenase, quinone 1)
- Nxn (nucleoredoxin)
- Oscp1 (organic solute carrier partner 1)
- Park7 (Parkinson disease (autosomal recessive, early onset) 7)
- Pgp (phosphoglycolate phosphatase)
- Pim1 (Pim1, proto-oncogene, serine/threonine kinase)
- Pnkd (paroxysmal nonkinesiogenic dyskinesia)
- Prdx1 (peroxiredoxin 1)
- Prdx2 (peroxiredoxin 2)
- Prdx3 (peroxiredoxin 3)
- Prdx4 (peroxiredoxin 4)
- Prdx5 (peroxiredoxin 5)
- Prdx6 (peroxiredoxin 6)
- Prdx6b (peroxiredoxin 6B)
- Prkce (protein kinase C, epsilon)
- Prxl2a (peroxiredoxin like 2A)
- Ptges (prostaglandin E synthase)
- Ptgs1 (prostaglandin-endoperoxide synthase 1)
- Ptgs2 (prostaglandin-endoperoxide synthase 2)
- Pxdn (peroxidasin)
- Rab29 (RAB29, member RAS oncogene family)
- Rab40b (Rab40B, member RAS oncogene family)
- Ralbp1 (ralA binding protein 1)
- Rdh11 (retinol dehydrogenase 11)
- Rdh12 (retinol dehydrogenase 12)
- Selenos (selenoprotein S)
- Selenot (selenoprotein T)
- Sesn1 (sestrin 1)
- Sesn2 (sestrin 2)
- Slc11a1 (solute carrier family 11 (proton-coupled divalent metal ion transporters), member 1)
- Slc17a3 (solute carrier family 17 (sodium phosphate), member 3)
- Slc22a1 (solute carrier family 22 (organic cation transporter), member 1)
- Slc22a2 (solute carrier family 22 (organic cation transporter), member 2)
- Slc22a3 (solute carrier family 22 (organic cation transporter), member 3)
- Slc29a4 (solute carrier family 29 (nucleoside transporters), member 4)
- Slc30a1 (solute carrier family 30 (zinc transporter), member 1)
- Slc30a10 (solute carrier family 30, member 10)
- Slc30a3 (solute carrier family 30 (zinc transporter), member 3)
- Slc39a8 (solute carrier family 39 (metal ion transporter), member 8)
- Slc47a1 (solute carrier family 47, member 1)
- Slc47a2 (solute carrier family 47, member 2)
- Slc67a1 (solute carrier family 67 member 1)
- Sod1 (superoxide dismutase 1, soluble)
- Sod2 (superoxide dismutase 2, mitochondrial)
- Sod3 (superoxide dismutase 3, extracellular)
- Srxn1 (sulfiredoxin 1 homolog (S. cerevisiae))
- Sucla2 (succinate-Coenzyme A ligase, ADP-forming, beta subunit)
- Suclg1 (succinate-CoA ligase, GDP-forming, alpha subunit)
- Tpo (thyroid peroxidase)
- Trp53inp1 (transformation related protein 53 inducible nuclear protein 1)
- Tst (thiosulfate sulfurtransferase, mitochondrial)
- Txn1 (thioredoxin 1)
- Txndc17 (thioredoxin domain containing 17)
- Txndc2 (thioredoxin domain containing 2 (spermatozoa))
- Txnrd1 (thioredoxin reductase 1)
- Txnrd2 (thioredoxin reductase 2)
- Txnrd3 (thioredoxin reductase 3)
- Ubiad1 (UbiA prenyltransferase domain containing 1)
- Upk3bl (uroplakin 3B-like)
